Organism: Homo sapiens
Source: CellMarker 2.0
Tissue: Tracheal airway epithelium
Condition: normal

Marker genes (1):
- MUC5AC (mucin 5AC, oligomeric mucus/gel-forming): experiment (PMID 32817004)

Cell type: Secretory cell, Tracheal airway epithelium
Cell Ontology: CL:0000151
Papers: Elevated ACE-2 expression in the olfactory neuroepithelium: implications for anosmia and upper respiratory SARS-CoV-2 entry and replication. The European respiratory journal 2020 (PMID 32817004)
